Disease: amelogenesis imperfecta hypomaturation type 2A4
Species: Homo sapiens
Database: Alliance of Genome Resources disease annotations
Description: An amelogenesis imperfecta caused by homozygous mutation in the C4ORF26 gene on chromosome 4q21.
Identifier: DOID:0110062
Synonyms: AI2A4; amelogenesis imperfecta, hypomaturation type IIA4; amelogenesis imperfecta type IIA4
Parent terms: is a autosomal recessive disease; is a Amelogenesis Imperfecta Hypomaturation Type
Evidence codes: IAGP association of genotype and phenotype

Associated genes (1):
- ODAPH (odontogenesis associated phosphoprotein): implicated, IAGP
